TK1
Homo sapiens, miEAA, miRTarBase mature

microRNAs (44):
- hsa-miR-103a-3p
- hsa-miR-105-5p
- hsa-miR-107
- hsa-miR-1229-5p
- hsa-miR-1249-5p
- hsa-miR-181a-2-3p
- hsa-miR-181d-3p
- hsa-miR-186-3p
- hsa-miR-193b-3p
- hsa-miR-194-3p
- hsa-miR-197-5p
- hsa-miR-2113
- hsa-miR-26b-5p
- hsa-miR-3132
- hsa-miR-3665
- hsa-miR-3924
- hsa-miR-4503
- hsa-miR-4510
- hsa-miR-4639-3p
- hsa-miR-4724-5p
- hsa-miR-4736
- hsa-miR-4752
- hsa-miR-4775
- hsa-miR-4779
- hsa-miR-4799-5p
- hsa-miR-497-3p
- hsa-miR-5010-3p
- hsa-miR-590-3p
- hsa-miR-6127
- hsa-miR-6129
- hsa-miR-6130
- hsa-miR-6133
- hsa-miR-6512-3p
- hsa-miR-6720-5p
- hsa-miR-675-3p
- hsa-miR-6777-3p
- hsa-miR-6792-5p
- hsa-miR-6797-5p
- hsa-miR-6820-5p
- hsa-miR-6833-5p
- hsa-miR-6849-3p
- hsa-miR-6888-5p
- hsa-miR-766-3p
- hsa-miR-7853-5p
